Organism: Homo sapiens
Source: KEA3, NetworKIN library
Content: substrates predicted by NetworKIN

Predicted substrates (57):
ALK BDNF BRD8 CALB2 CBL CDC42 CSK DLX2 DYNLL1 DYNLT1 EGF EGFR EHD4 ERBB4 FOS FRS2 FYN GFAP GIPC1 GRB2 GRIA2 GRIN2A GRIN2B INSR IRS1
IRS2 IRS4 JAK2 KDR KIDINS220 KIT NCK1 NCK2 NGFR NTRK1 NTRK3 NTS PDGFRB PIK3R1 PLCG2 PTPN1 RASGRF1 SCN2A SH2B2 SH2B3 SHC2 SHC3 SHC4 SLITRK2 SQSTM1
SYN1 SYP THRB TIAM1 TRAF6 TRPC3 TRPV1

Kinase: TRKB (neurotrophic receptor tyrosine kinase 2)
